Organism: Homo sapiens
Source: Enrichr library Rare Diseases AutoRIF ARCHS4 Predictions
Set type: genes associated with a disease
Resource: https://amp.pharm.mssm.edu/geneshot/

Genes (200):
ACOD1, ACSL1, ADA2, ADAM8, ADGRE2, ADORA2A, ADPRH, AMPD3, AOAH, AP5B1, APOBR, APOL2, APOL3, APOL6, AQP9, ARAP1, ARHGAP30, BATF2, BCL3, CASP5, CCL3L3, CCR1, CCR5, CCRL2, CD274,
CD4, CD40, CD48, CD53, CD68, CEBPB, CMPK2, CTSS, CTSZ, CXCL11, CYTH1, CYTH4, DDX60L, DHX58, DTX3L, EFHD2, EHD1, ELF4, ELL, EMILIN2, EPSTI1, FCGRT, FMNL1, GBP1, GBP2,
GBP4, GMIP, GPR132, GPR84, GPSM3, GRAMD1A, GRN, HCK, HCLS1, HELZ2, HLA-A, HLA-B, HLA-DRB1, HLA-E, ICAM1, IFI35, IFI44, IFIH1, IFIT1, IFIT2, IFIT3, IFNGR2, IL10, IL10RA, IL15RA,
IL1RN, IL27, IRF1, IRF5, IRF7, IRF9, ISG15, ISG20, ITGAX, LAP3, LAPTM5, LCP1, LCP2, LGALS9, LILRA6, LILRB1, LILRB2, LILRB3, LILRB4, LITAF, LYN, MAN2B1, MAPKAPK2, MGAT1, MMP19,
MOB3C, MSC, MX1, MX2, MYO1G, MYO9B, N4BP1, NADK, NCF1, NCF1B, NCF1C, NCF2, NEURL3, NFKB1, NFKB2, NFKBIE, NINJ1, NIPAL4, NLRC5, NOD2, OAS1, OAS2, OAS3, OASL, OGFR,
OSCAR, PARP10, PARP12, PARP14, PFKFB3, PIK3AP1, PIK3R5, PILRA, PIM3, PLAUR, PLEKHO1, PLEKHO2, PML, PPP1R18, PRKCD, PTPN1, PTPN6, RASSF5, RELB, RHOG, RIGI, RIPK1, RNF19B, RSAD2, SAMD9,
SBNO2, SECTM1, SHFL, SIGLEC1, SIGLEC9, SIRPA, SLAMF1, SLAMF7, SLC15A3, SLC2A6, SLC43A2, SMAP2, SOCS1, SOCS3, SOD2, SPI1, SQOR, SRC, STAT1, STAT2, STAT5A, STAT6, STX11, SUSD6, TAP1,
TCIRG1, THEMIS2, TICAM1, TLR2, TLR8, TNF, TNFAIP2, TNFAIP8, TNFRSF14, TNFRSF1B, TNFSF10, TNFSF9, TNIP1, TOM1, TRAF1, TRIM21, TRIM22, TRIM25, TYMP, UNC93B1, VASP, VAV1, WAS, ZC3H12A, ZNFX1

Gene set: West nile virus
